very long-chain fatty acid catabolic process
Canis lupus familiaris, Gene Ontology annotations

The chemical reactions and pathways resulting in the breakdown of a very long-chain fatty acid. A very long-chain fatty acid has an aliphatic tail containing more than 22 carbons.

Identifier: GO:0042760
Synonyms: very-long-chain fatty acid breakdown; very-long-chain fatty acid catabolic process; very-long-chain fatty acid catabolism; very-long-chain fatty acid degradation
Parent terms: is a very long-chain fatty acid metabolic process; is a fatty acid catabolic process
Aspect: biological process
Evidence codes: IBA biological aspect of ancestor; IEA electronic annotation

Genes annotated directly: involved in, IBA; IEA (5):
- ABCD1 (ATP binding cassette subfamily D member 1)
- ABCD2 (ATP binding cassette subfamily D member 2)
- ABCD3 (ATP binding cassette subfamily D member 3)
- ABCD4 (ATP binding cassette subfamily D member 4)
- LOC119869278 (lysosomal cobalamin transporter ABCD4)
